# DNA secondary structure binding

Organism: Canis lupus familiaris
Source: Gene Ontology annotations
Aspect: molecular function
Evidence codes: IEA electronic annotation

Binding to a DNA secondary structure element such as a four-way junction, a bubble, a loop, Y-form DNA, or a double-strand/single-strand junction.

Genes annotated directly (1):
- CLSPN (claspin): enables, IEA

Further genes annotated to more specific terms (23):
- GEN1 (GEN1 Holliday junction 5' flap endonuclease)
- H1-0 (H1.0 linker histone)
- XRCC2 (X-ray repair cross complementing 2)
- RECQL4 (RecQ like helicase 4)
- HMGB1 (high mobility group box 1)
- XRCC3 (X-ray repair cross complementing 3)
- TIPIN (TIMELESS interacting protein)
- NEIL3 (nei like DNA glycosylase 3)
- FANCM (FA complementation group M)
- LIN54 (lin-54 DREAM MuvB core complex component)
- RAD51C (RAD51 paralog C)
- YY1 (YY1 transcription factor)
- HMGA1 (high mobility group AT-hook 1)
- MSH6 (mutS homolog 6)
- WRN (WRN RecQ like helicase)
- HAND2 (heart and neural crest derivatives expressed 2)
- RAD51D (RAD51 paralog D)
- ABL1 (ABL proto-oncogene 1, non-receptor tyrosine kinase)
- MEN1 (menin 1)
- MSH2 (mutS homolog 2)
- BLM (BLM RecQ like helicase)
- RAD51B (RAD51 paralog B)
- RAD18 (RAD18 E3 ubiquitin protein ligase)

Identifier: GO:0000217
Parent terms: is a DNA binding
Child terms with annotated genes: four-way junction DNA binding (15); Y-form DNA binding (5); bubble DNA binding (6); minor groove of adenine-thymine-rich DNA binding (4); D-loop DNA binding (3)
